Organism: Homo sapiens
Source: miEAA, GO Annotations indirect mature

microRNAs (177):
hsa-miR-5194 hsa-miR-6833-5p hsa-miR-514b-5p hsa-miR-1273h-3p hsa-miR-7160-5p hsa-miR-4468 hsa-miR-2467-3p hsa-miR-504-3p hsa-miR-485-5p hsa-miR-6771-5p hsa-miR-4308 hsa-miR-3927-3p hsa-miR-134-3p hsa-miR-214-5p hsa-miR-4710 hsa-miR-3907 hsa-miR-3688-5p hsa-miR-940 hsa-miR-1-3p hsa-let-7a-5p hsa-miR-616-5p hsa-miR-3929 hsa-miR-2392 hsa-miR-744-5p hsa-miR-4771
hsa-miR-202-3p hsa-miR-122-5p hsa-miR-3154 hsa-miR-4736 hsa-miR-372-5p hsa-miR-1205 hsa-miR-2115-3p hsa-miR-4650-3p hsa-miR-7977 hsa-miR-7150 hsa-miR-17-3p hsa-miR-744-3p hsa-miR-1207-5p hsa-miR-4270 hsa-miR-1252-5p hsa-miR-6514-3p hsa-miR-16-5p hsa-miR-3613-3p hsa-miR-6722-3p hsa-let-7b-5p hsa-miR-93-5p hsa-miR-3911 hsa-miR-1255b-5p hsa-miR-147a hsa-miR-6894-5p
hsa-miR-4533 hsa-miR-4441 hsa-miR-4695-3p hsa-miR-429 hsa-miR-6736-3p hsa-miR-130b-3p hsa-miR-544a hsa-miR-4714-5p hsa-miR-509-3-5p hsa-miR-3202 hsa-miR-541-5p hsa-miR-7114-5p hsa-miR-335-5p hsa-miR-1185-5p hsa-miR-4418 hsa-miR-6893-5p hsa-miR-4292 hsa-miR-6807-5p hsa-miR-3180-5p hsa-miR-3529-3p hsa-miR-4763-3p hsa-miR-4760-3p hsa-miR-6501-5p hsa-miR-4458 hsa-miR-6746-5p
hsa-miR-2278 hsa-miR-3664-5p hsa-miR-18a-3p hsa-let-7e-5p hsa-miR-3158-5p hsa-miR-3652 hsa-miR-3666 hsa-miR-1304-3p hsa-miR-183-5p hsa-miR-301b-3p hsa-miR-1257 hsa-miR-6811-3p hsa-miR-8055 hsa-miR-124-3p hsa-let-7f-5p hsa-miR-4500 hsa-miR-5197-5p hsa-miR-513c-5p hsa-miR-1255a hsa-miR-454-3p hsa-miR-106a-3p hsa-miR-4756-5p hsa-miR-509-5p hsa-miR-6715b-3p hsa-miR-1184
hsa-miR-371a-5p hsa-miR-6818-5p hsa-miR-33a-3p hsa-miR-5707 hsa-miR-6875-3p hsa-miR-6876-5p hsa-miR-200b-3p hsa-miR-7157-5p hsa-miR-525-5p hsa-miR-3679-5p hsa-miR-6132 hsa-miR-670-5p hsa-miR-3928-3p hsa-miR-764 hsa-miR-34a-3p hsa-miR-301a-3p hsa-miR-2115-5p hsa-miR-4295 hsa-miR-1909-3p hsa-miR-3065-5p hsa-let-7c-5p hsa-miR-6734-5p hsa-miR-3184-5p hsa-miR-3665 hsa-miR-4494
hsa-miR-4423-5p hsa-miR-30c-5p hsa-miR-520a-5p hsa-miR-98-5p hsa-let-7d-5p hsa-miR-3179 hsa-miR-4291 hsa-miR-5690 hsa-miR-4476 hsa-miR-423-5p hsa-miR-665 hsa-let-7g-5p hsa-miR-6791-5p hsa-miR-3915 hsa-miR-4739 hsa-let-7i-5p hsa-miR-4478 hsa-miR-3166 hsa-miR-216a-5p hsa-miR-644a hsa-miR-4430 hsa-miR-4722-5p hsa-miR-130a-3p hsa-miR-222-3p hsa-miR-200c-3p
hsa-miR-6787-3p hsa-miR-4649-3p hsa-miR-4310 hsa-miR-3190-3p hsa-miR-6738-5p hsa-miR-6808-5p hsa-miR-125a-3p hsa-miR-373-5p hsa-miR-1282 hsa-miR-514a-5p hsa-miR-371b-5p hsa-miR-6836-5p hsa-miR-6831-5p hsa-miR-1193 hsa-miR-1827 hsa-miR-1321 hsa-miR-6754-5p hsa-miR-3135b hsa-miR-7106-5p hsa-miR-3605-5p hsa-miR-6818-3p hsa-miR-891a-3p hsa-miR-1914-3p hsa-miR-4257 hsa-miR-155-5p
hsa-miR-6884-5p hsa-miR-125b-5p

microRNA set: positive regulation of pyruvate dehydrogenase activity (GO:1904184)
